microRNA set: GO0042523 positive regulation of tyrosine phosphorylation of stat5 protein
Species: Rattus norvegicus
Database: miEAA, miRWalk GO mature

microRNAs (3):
- rno-miR-1-3p
- rno-miR-320-3p
- rno-miR-206-3p
